astral microtubule (GO:0000235)
Rattus norvegicus, miEAA, GO Annotations indirect mature

microRNAs (1):
rno-miR-139-5p
